Organism: Homo sapiens
Source: Harmonizome dataset DISEASES Text-mining Gene-Disease Association Evidence Scores
Set type: disease
Association: gene-disease associations from automated text-mining of biomedical literature
Measurement: association by text-mining

Genes (105):
CD4, APOLD1, CARTPT, CDKN2A, CD6, PHC2, SLC22A9, MCM7, SPRR2A, ANKRD11, NBL1, SMUG1, ARMC10, SPRR1B, GP5, C11orf40, EGFR, SPRR3, KRAS, NRAS, CD27, TP53, DSC1, MCM4, HRAS,
KRT7, TENM1, B4GALT5, MCM6, KERA, MIR15B, PIAS1, CSPG5, MCM5, HES4, CCNB2, MCM3, ZBTB48, UST, PIK3CA, ELF3, SCRT1, KRT4, TPBG, IRF2, RORC, UPK3A, TNFRSF25, MID2, PTGER4,
HYLS1, LSS, NDUFS2, KRT17, DPYD, GREM2, SRR, AMPH, SOCS2, WIPF2, KRT1, WEE1, CHKA, MCM2, REEP5, CYLD, PPIG, DSG1, MFGE8, WAPL, CFH, CCNA2, GP6, TYK2, GSTM1,
IARS1, AICDA, MUC5B, F12, SLC5A7, PTH, PTPRC, MLANA, TGFBR1, ANXA1, VWF, CD68, CRP, IL2, B3GAT1, PTHLH, NPS, POMC, GATA3, KRT20, B2M, ACP3, ENO2, GZMB, HBA1,
CYGB, KRT14, HBA2, CDX2, FOXP3

Gene set: anus cancer
A large intestine cancer that is located_in the anus. (Human Disease Ontology, DOID_14110)
